Disease: Ferguson-Bonni neurodevelopmental syndrome
Species: Mus musculus
Database: Rat Genome Database disease ontology annotations
Description: A syndromic intellectual disability characterized by global developmental delay, impaired intellectual development, and hypotonia with early motor delay that has material basis in homozygous mutation in the ANAPC7 gene on chromosome 12q24.
Identifier: DOID:0070677
Synonyms: FERBON
Parent terms: is a autosomal recessive disease; is a syndromic intellectual disability; is a Muscle Hypotonia
Evidence codes: IAGP association of genotype and phenotype; ISO sequence orthology

Genes annotated directly (1):
- Anapc7 (anaphase promoting complex subunit 7): IAGP from MouseDO; ISO from OMIM; ISO from ClinVar PMID:25741868
